# T cell receptor beta (TRB)

Organism: Homo sapiens
Source: HGNC gene groups

T cell receptor beta locus at 7q34 (TRB) (87):
TRB TRBC1 TRBC2 TRBD1 TRBD2 TRBJ1-1 TRBJ1-2 TRBJ1-3 TRBJ1-4 TRBJ1-5 TRBJ1-6 TRBJ2-1 TRBJ2-2 TRBJ2-2P TRBJ2-3 TRBJ2-4 TRBJ2-5 TRBJ2-6 TRBJ2-7 TRBV1 TRBV10-1 TRBV10-2 TRBV10-3 TRBV11-1 TRBV11-2
TRBV11-3 TRBV12-1 TRBV12-2 TRBV12-3 TRBV12-4 TRBV12-5 TRBV13 TRBV14 TRBV15 TRBV16 TRBV17 TRBV18 TRBV19 TRBV2 TRBV20-1 TRBV21-1 TRBV22-1 TRBV23-1 TRBV24-1 TRBV25-1 TRBV26 TRBV27 TRBV28 TRBV29-1 TRBV3-1
TRBV3-2 TRBV30 TRBV4-1 TRBV4-2 TRBV4-3 TRBV5-1 TRBV5-2 TRBV5-3 TRBV5-4 TRBV5-5 TRBV5-6 TRBV5-7 TRBV5-8 TRBV6-1 TRBV6-2 TRBV6-3 TRBV6-4 TRBV6-5 TRBV6-6 TRBV6-7 TRBV6-8 TRBV6-9 TRBV7-1 TRBV7-2 TRBV7-3
TRBV7-4 TRBV7-5 TRBV7-6 TRBV7-7 TRBV7-8 TRBV7-9 TRBV8-1 TRBV8-2 TRBV9 TRBVA TRBVB TRBVC

T cell receptor beta (TRB) orphons (9):
- TRBV20OR9-2 (T cell receptor beta variable 20/OR9-2 (non-functional))
- TRBV21OR9-2 (T cell receptor beta variable 21/OR9-2 (pseudogene))
- TRBV22OR9-2 (T cell receptor beta variable 22/OR9-2 (pseudogene))
- TRBV23OR9-2 (T cell receptor beta variable 23/OR9-2 (pseudogene))
- TRBV24OR9-2 (T cell receptor beta variable 24/OR9-2 (pseudogene))
- TRBV25OR9-2 (T cell receptor beta variable 25/OR9-2 (pseudogene))
- TRBV26OR9-2 (T cell receptor beta variable 26/OR9-2 (pseudogene))
- TRBV29OR9-2 (T cell receptor beta variable 29/OR9-2 (non-functional))
- TRBVAOR9-2 (T cell receptor beta variable A/OR9-2 (pseudogene))

Identifier: HGNC group 889
Parent terms: subgroup of T cell receptors (TR)
Child terms with annotated genes: T cell receptor beta locus at 7q34 (TRB) (87); T cell receptor beta (TRB) orphons (9)
